Organism: Homo sapiens
Source: MSigDB 2026.2.Hs, Human Phenotype Ontology

Members (24):
H4C9, COL4A1, NGLY1, ALG2, ARHGEF15, RIN2, ODC1, DCX, KMT5B, HTRA1, RPL10, GLUL, PLXNA1, H3-3A, NDC1, ASXL2, CLCN3, ZSWIM6, MED16, PTEN, PAFAH1B1, SIAH1, NIT1, ZFX

Gene list: HP_DILATION_OF_VIRCHOW_ROBIN_SPACES
Dilation of Virchow-Robin spaces. Increased dimensions of the Virchow-Robin spaces (also known as perivascular spaces), which surround the walls of vessels as they course from the subarachnoid space through the brain parenchyma. Perivascular spaces are commonly microscopic, and not visible on conventional neuroimaging. This term refers to an increase of size of these spaces such that they are visible on neuroimaging (usually magnetic resonance imaging). The dilatations are regular cavities that always contain a patent artery. [https://orcid.org/0000-0001-5208-3432, PMID:17620468, PMID:23867200, PMID:25564639]
Exact source: HP:0012520
